Organism: Canis lupus familiaris
Source: Gene Ontology annotations
Aspect: molecular function
Evidence codes: IBA biological aspect of ancestor; IEA electronic annotation; ISS sequence or structural similarity

Genes annotated directly (3):
- QKI (QKI, KH domain containing RNA binding): enables, ISS
- ZC3H7A (zinc finger CCCH-type containing 7A): enables, IEA; IBA
- ZC3H7B (zinc finger CCCH-type containing 7B): enables, IEA; IBA

Genes annotated directly: enables, IEA (11):
- DDX21 (DExD-box helicase 21)
- HNRNPA2B1 (heterogeneous nuclear ribonucleoprotein A2/B1)
- PNPT1 (polyribonucleotide nucleotidyltransferase 1)
- PUM2 (pumilio RNA binding family member 2)
- RBM10 (RNA binding motif protein 10)
- RC3H1 (ring finger and CCCH-type domains 1)
- SOCS3 (suppressor of cytokine signaling 3)
- SOX4 (SRY-box transcription factor 4)
- TARBP2 (TARBP2 subunit of RISC loading complex)
- ZC3H10 (zinc finger CCCH-type containing 10)
- ZNF346 (zinc finger protein 346)

Genes annotated directly: enables, IBA; IEA (5):
AGO1, AGO2, LOC119868017, SPOUT1, TRIM71

GO term: miRNA binding
Binding to a microRNA, a 21-23 nucleotide RNA that is processed from a stem-loop RNA precursor (pre-miRNA) that is encoded within plant and animal genomes.
Identifier: GO:0035198
Synonyms: microRNA binding
Parent terms: is a regulatory RNA binding
